Organism: Rattus norvegicus
Source: Gene Ontology annotations
Aspect: biological process
Evidence codes: IBA biological aspect of ancestor; IDA direct assay; IEA electronic annotation; IMP mutant phenotype; ISO sequence orthology; ISS sequence or structural similarity

Genes annotated directly (9):
- Acadsb (acyl-CoA dehydrogenase, short/branched chain): involved in, ISS; IEA; ISO
- Acat1 (acetyl-CoA acetyltransferase 1): involved in, IEA; ISO
- Bcat1 (branched chain amino acid transaminase 1): involved in, IBA; ISO
- Bcat2 (branched chain amino acid transaminase 2): acts upstream of or within, ISO | involved in, IDA PMID:11733007; IBA; IEA; ISO
- Bckdha (branched chain keto acid dehydrogenase E1 subunit alpha): involved in, ISO
- Bckdhb (branched chain keto acid dehydrogenase E1 subunit beta): involved in, ISO
- Bckdk (branched chain ketoacid dehydrogenase kinase): involved in, IMP PMID:27472223
- Dbt (dihydrolipoamide branched chain transacylase E2): involved in, IEA; ISO
- Hsd17b10 (hydroxysteroid (17-beta) dehydrogenase 10): involved in, ISS; IEA; ISO

GO term: L-isoleucine catabolic process
The chemical reactions and pathways resulting in the breakdown of L-isoleucine.
Identifier: GO:0006550
Synonyms: isoleucine breakdown; isoleucine catabolism; isoleucine degradation
Parent terms: is a branched-chain amino acid catabolic process; is a proteinogenic amino acid catabolic process
